Organism: Homo sapiens
Source: miEAA, NPInter mature

microRNAs (15):
hsa-miR-2110, hsa-miR-502-3p, hsa-miR-338-3p, hsa-miR-491-3p, hsa-miR-3202, hsa-miR-2278, hsa-miR-501-3p, hsa-miR-4271, hsa-miR-143-3p, hsa-miR-194-3p, hsa-miR-585-3p, hsa-miR-296-3p, hsa-miR-92a-1-5p, hsa-miR-766-3p, hsa-miR-3147

microRNA set: CD34
